# ciliary plasm

Organism: Bos taurus
Source: Gene Ontology annotations
Aspect: cellular component
Evidence codes: IBA biological aspect of ancestor

All of the contents of a cilium, excluding the plasma membrane surrounding the cilium.

Genes annotated directly (1):
- DYNC2I2 (dynein 2 intermediate chain 2): is active in, IBA

Further genes annotated to more specific terms (166):
CFAP68, CFAP91, PIERCE2, CCSAP, DNAAF19, PRKAR1A, TEKTL1, LCA5L, CIMIP2C, SAXO1, TULP3, CFAP61, WDR11, PRKAR2A, DCDC2, CFAP52, ARL6, DNAI2, PRKACA, SEPTIN7, DRC4, CFAP206, DYNC1I2, CFAP77, NME5,
SPMIP11, RSPH9, CFAP90, CFAP161, RSPH4A, NUBP1, SPAG8, ODAD3, INPP5E, TEKT3, SPMIP9, ENKD1, NPHP1, RP1L1, ODAD4, DNAH8, EFHC2, SPMIP8, SPMIP10, GABARAP, TEKT4, RSPH3, SPAG17, ERICH3, IQUB,
PIERCE1, GLI3, DNAH3, CFAP36, CFAP276, CFAP95, CFAP144, CIMIP2A, SPAG6, SEPTIN9, ATG14, GLI2, DYNC2H1, TCHP, TUBB4A, RSPH10B, BBS7, DRC7, DNAH12, TEKTIP1, CCDC13, DNAH14, CFAP107, TTLL1, ATG5,
RIBC1, ENKUR, DNAH5, DNAL4, C3H1orf87, NUBP2, CFAP300, DNAI7, TUBB4B, DNAAF1, CCDC63, SAXO4, IFT70A, TEKT5, CFAP53, DYDC1, PACRG, DNAH7, DRC1, CYB5D1, TTLL8, ROPN1L, AK8, TSSK6, EFHC1,
CIMIP2B, SPACA9, TUBA1A, MNS1, DRC3, CCDC39, SPAG16, SSNA1, CCDC40, WDPCP, MAP1LC3B, TEKT1, CFAP251, EFHB, CEP162, CFAP221, CFAP126, NME7, RP1, TEKT2, WDR35, SPEF1, IFT70B, DNAH11, DNAI1,
DYNLT4, CCDC181, DNAH9, RSPH6A, SPATA7, LRRC51, DNAI4, KIFAP3, TOGARAM1, CFAP43, CFAP141, IFT140, CFAP45, IFT80, CFAP20, DNAH6, DNAH1, LCA5, CLXN, KIF9, AMBRA1, DNAL1, CFAP210, CCDC146, EFCAB6,
DRC2, ODAD2, ODAD1, CFAP263, DYDC2, RIBC2, NEK8, RPGRIP1, MARK4, IFT54, DYNC2LI1, B9D2, CFAP57, DNAH2, RPGRIP1L, DNAI3

Identifier: GO:0097014
Synonyms: cilium plasm
Parent terms: is a cytoplasm; part of cilium
Child terms with annotated genes: axoneme (167)
